FES (Homo sapiens): relations recorded in curated interaction databases

FES interacts with ABI1 (IntAct) [PMID 20598684]; APP (BioGRID) [PMID 21244100]; AR (IntAct/BioGRID) [PMID 24728074]; BCAR1 (HPRD) [PMID 8999909]; BCR (BioGRID/HPRD) [PMID 7529874, 10706130]; CSF2RB (HPRD) [PMID 7896837, 8631962]; DEAF1 (HPRD) [PMID 12093729]; DOK1 (HPRD) [PMID 11071635]; DSP (IntAct/BioGRID) [PMID 25852190, 32707033]; EGFR (IntAct/BioGRID) [PMID 16273093, 22973453]; ERBB2 (BioGRID) [PMID 22973453]; ERBB3 (BioGRID) [PMID 22973453]; ERBB4 (BioGRID) [PMID 22973453]; EZR (IntAct) [PMID 18046454]; FKBP4 (BioGRID) [PMID 9222609]; FKBP5 (BioGRID) [PMID 9222609]; GAB1 (IntAct/BioGRID) [PMID 24728074]; HNRNPU (IntAct) [PMID 31585087]; HSH2D (BioGRID/HPRD) [PMID 11700021]; HSP90AA1 (BioGRID) [PMID 9222609, 22939624]; HSP90AB1 (IntAct) [PMID 22939624]; HSPA4 (BioGRID) [PMID 9222609]; IL4R (HPRD) [PMID 7518439, 8916957, 10358772]; IRS1 (HPRD) [PMID 10856136]; IRS2 (HPRD) [PMID 10856136].
FES interacts with JAK1 (HPRD) [PMID 11160325, 20697558]; JAK2 (HPRD) [PMID 8631962]; JAK3 (HPRD) [PMID 11160325]; KIT (IntAct/BioGRID) [PMID 19892014, 24728074]; MDFI (IntAct/BioGRID) [PMID 19060904]; MET (IntAct/BioGRID) [PMID 24728074]; NCCRP1 (IntAct/BioGRID) [PMID 32707033]; NEDD4 (BioGRID) [PMID 19953087]; NSF (IntAct) [PMID 15322554]; PDE4DIP (IntAct/BioGRID) [PMID 21900206]; PIK3R1 (BioGRID/HPRD) [PMID 8916957, 8954948]; PLEC (IntAct/BioGRID) [PMID 32707033]; PLXNA1 (HPRD) [PMID 12093729]; POF1B (IntAct/BioGRID) [PMID 32707033]; POT1 (IntAct/BioGRID) [PMID 21044950]; PPID (BioGRID) [PMID 9222609]; PSMD13 (IntAct/BioGRID) [PMID 17353931]; PTGES3 (BioGRID) [PMID 9222609]; RASA1 (HPRD) [PMID 7691175]; RASA3 (HPRD) [PMID 7691175]; SLC25A1 (IntAct/BioGRID) [PMID 32707033]; SMURF1 (BioGRID) [PMID 20804422]; STAT3 (BioGRID/HPRD) [PMID 9714332]; TERF1 (IntAct/BioGRID) [PMID 21044950]; TRIM28 (BioGRID) [PMID 16792528].
FES interacts with ZNF746 (IntAct/BioGRID) [PMID 21900206]; ZNF775 (IntAct/BioGRID) [PMID 21900206].